# stomach carcinoma

Organism: Homo sapiens
Source: Alliance of Genome Resources disease annotations
Evidence codes: IAGP association of genotype and phenotype; IDA direct assay; IEA electronic annotation; IEP expression pattern; IMP mutant phenotype

A stomach cancer that is located in the stomach.

Associated genes (36):
- SPINT1 (serine peptidase inhibitor, Kunitz type 1): marker, IEP PMID:16273651
- SPARC (secreted protein acidic and cysteine rich): marker via orthology, IEA based on Sparc (Rno)
- BRCA1 (BRCA1 DNA repair associated): marker, IEP PMID:23569343
- BIRC5 (baculoviral IAP repeat containing 5): marker via orthology, IEA based on Birc5 (Rno)
- PARP1 (poly(ADP-ribose) polymerase 1): implicated, IAGP PMID:18716896
- SLC3A2 (solute carrier family 3 member 2): marker, IEP PMID:29179459
- MMP2 (matrix metallopeptidase 2): marker via orthology, IEA based on Mmp2 (Rno)
- BCOR (BCL6 corepressor): implicated, IAGP PMID:27313181
- CXCL8 (C-X-C motif chemokine ligand 8): implicated, IAGP PMID:31522447
- XPO1 (exportin 1): marker, IEP PMID:24026662
- ERBB4 (erb-b2 receptor tyrosine kinase 4): marker, IEP PMID:21709195
- MMP9 (matrix metallopeptidase 9): marker via orthology, IEA based on Mmp9 (Rno)
- TNFAIP3 (TNF alpha induced protein 3): marker, IEP PMID:31153693
- CBX7 (chromobox 7): marker, IEP PMID:22041561
- RNF43 (ring finger protein 43): implicated, IAGP PMID:24816253 | marker, IEP PMID:26184844
- ATP6V1C1 (ATPase H+ transporting V1 subunit C1): marker, IEP PMID:23722107
- CCND2 (cyclin D2): marker, IEP PMID:14612939; IEP PMID:9778110 | implicated, IDA PMID:14612939
- KDM4C (lysine demethylase 4C): marker, IEP PMID:24418035
- CDKN1A (cyclin dependent kinase inhibitor 1A): marker, IEP PMID:11745255
- KRAS (KRas proto-oncogene, GTPase): implicated, IAGP PMID:7773929
- KDM5A (lysine demethylase 5A): marker, IEP PMID:23794145
- MRE11 (MRE11 double strand break repair nuclease): implicated, IAGP PMID:15319296
- KMT2C (lysine methyltransferase 2C): marker, IEP PMID:25222251
- XRCC1 (X-ray repair cross complementing 1): implicated, IAGP PMID:20863780
- ERBB2 (erb-b2 receptor tyrosine kinase 2): marker, IEP PMID:21709195
- AZGP1 (alpha-2-glycoprotein 1, zinc-binding): marker, IEP PMID:23935945
- BCL2L10 (BCL2 like 10): marker, IEP PMID:21171085 | implicated, IDA PMID:21171085
- MUTYH (mutY DNA glycosylase): implicated, IAGP PMID:15273732
- LETMD1 (LETM1 domain containing 1): marker, IEP PMID:12879013
- FGFR2 (fibroblast growth factor receptor 2): implicated, IMP PMID:31255687
- CBLB (Cbl proto-oncogene B): marker, IEP PMID:20038312 | implicated, IDA PMID:28334634
- MMP1 (matrix metallopeptidase 1): marker, IEP PMID:20944126
- GRB7 (growth factor receptor bound protein 7): marker, IEP PMID:9125150
- MDC1 (mediator of DNA damage checkpoint 1): marker, IEP PMID:23569343
- ERBB3 (erb-b2 receptor tyrosine kinase 3): marker, IEP PMID:21709195
- KDM4A (lysine demethylase 4A): marker, IEP PMID:24802408

Further genes annotated to more specific terms (48):
- ITGB2 (integrin subunit beta 2)
- RAC1 (Rac family small GTPase 1)
- ALX4 (ALX homeobox 4)
- MIR20A (microRNA 20a)
- IRF1 (interferon regulatory factor 1)
- MAPK14 (mitogen-activated protein kinase 14)
- STAT6 (signal transducer and activator of transcription 6)
- DNMT3B (DNA methyltransferase 3 beta)
- RNASET2 (ribonuclease T2)
- ITGB7 (integrin subunit beta 7)
- PMEPA1 (prostate transmembrane protein, androgen induced 1)
- PTPRZ1 (protein tyrosine phosphatase receptor type Z1)
- APOC1 (apolipoprotein C1)
- SMO (smoothened, frizzled class receptor)
- PTPRA (protein tyrosine phosphatase receptor type A)
- ITGB6 (integrin subunit beta 6)
- CDK12 (cyclin dependent kinase 12)
- MIR31 (microRNA 31)
- AMIGO2 (adhesion molecule with Ig like domain 2)
- SLC7A5 (solute carrier family 7 member 5)
- POLE (DNA polymerase epsilon, catalytic subunit)
- ARID1A (AT-rich interaction domain 1A)
- HNRNPA0 (heterogeneous nuclear ribonucleoprotein A0)
- TP53 (tumor protein p53)
- ABCA13 (ATP binding cassette subfamily A member 13)
- IL1B (interleukin 1 beta)
- GPX4 (glutathione peroxidase 4)
- ITGB1 (integrin subunit beta 1)
- RTEL1 (regulator of telomere elongation helicase 1)
- GPX1 (glutathione peroxidase 1)
- STAT5A (signal transducer and activator of transcription 5A)
- MAP2K4 (mitogen-activated protein kinase kinase 4)
- PTPN13 (protein tyrosine phosphatase non-receptor type 13)
- HLA-DQA1 (major histocompatibility complex, class II, DQ alpha 1)
- ITGB3 (integrin subunit beta 3)
- GLI1 (GLI family zinc finger 1)
- UBR5 (ubiquitin protein ligase E3 component n-recognin 5)
- APOC3 (apolipoprotein C3)
- IL6 (interleukin 6)
- KMT2D (lysine methyltransferase 2D)
- CD44 (CD44 molecule (IN blood group))
- STAT5B (signal transducer and activator of transcription 5B)
- CAT (catalase)
- PLCE1 (phospholipase C epsilon 1)
- ALB (albumin)
- STAT1 (signal transducer and activator of transcription 1)
- ITGB5 (integrin subunit beta 5)
- APC (APC regulator of Wnt signaling pathway)

Identifier: DOID:5517
Synonyms: cancer of the stomach; carcinoma of stomach; gastric carcinoma
Parent terms: is a stomach cancer; is a carcinoma
Child terms with annotated genes: gastric adenocarcinoma (50); gastric cardia carcinoma (2); gastric body carcinoma (1)
